Organism: Homo sapiens
Source: miEAA, miRWalk GO mature

microRNAs (16):
hsa-miR-320a-3p, hsa-miR-92b-3p, hsa-miR-708-5p, hsa-miR-92a-3p, hsa-miR-30c-5p, hsa-miR-148b-3p, hsa-miR-335-5p, hsa-miR-34a-5p, hsa-miR-101-3p, hsa-miR-183-5p, hsa-miR-196b-5p, hsa-miR-132-3p, hsa-miR-26b-5p, hsa-miR-21-5p, hsa-miR-33a-5p, hsa-miR-16-5p

microRNA set: GO0007413 axonal fasciculation
